Organism: Rattus norvegicus
Source: Gene Ontology annotations
Aspect: biological process
Evidence codes: IEA electronic annotation; ISO sequence orthology; ISS sequence or structural similarity

Genes annotated directly (4):
- Bax (BCL2 associated X, apoptosis regulator): acts upstream of or within, ISO
- Deaf1 (DEAF1 transcription factor): involved in, ISS; ISO
- Gpx1 (glutathione peroxidase 1): involved in, IEA; ISO
- Hoxa5 (homeo box A5): acts upstream of or within, ISO

Further genes annotated to more specific terms (15):
- Agap2 (ArfGAP with GTPase domain, ankyrin repeat and PH domain 2)
- Brca2 (BRCA2, DNA repair associated)
- Ccnd1 (cyclin D1)
- Cdkn2a (cyclin-dependent kinase inhibitor 2A)
- Etv4 (ETS variant transcription factor 4)
- Gata3 (GATA binding protein 3)
- Iqgap3 (IQ motif containing GTPase activating protein 3)
- Kdm5b (lysine demethylase 5B)
- Mst1 (macrophage stimulating 1)
- Phb2 (prohibitin 2)
- Robo1 (roundabout guidance receptor 1)
- Rreb1 (ras responsive element binding protein 1)
- Rtn4 (reticulon 4)
- Zfas1 (ZNFX1 antisense RNA 1)
- Zfp703 (zinc finger protein 703)

GO term: regulation of mammary gland epithelial cell proliferation
Any process that modulates the frequency, rate or extent of mammary gland epithelial cell proliferation.
Identifier: GO:0033599
Parent terms: is a regulation of epithelial cell proliferation
Regulates: regulates mammary gland epithelial cell proliferation
Child terms with annotated genes: negative regulation of mammary gland epithelial cell proliferation (7); positive regulation of mammary gland epithelial cell proliferation (8)
